Transcription factor: PDR3 (drug-responsive transcription factor PDR3)
Organism: Saccharomyces cerevisiae
Source: TFLink, small- and large-scale evidence (part 2 of 2)

Targets, continued:
NQM1, NRD1, NRG1, NRG2, NRK1, NRM1, NRP1, NRT1, NSA1, NSA2, NSE1, NSE3, NSE4, NSE5, NSG1, NSG2, NSL1, NSP1, NSR1, NST1, NTC20, NTE1, NTF2, NTG1, NTG2,
NTH1, NTH2, NTO1, NTR2, NUD1, NUF2, NUG1, NUM1, NUP1, NUP100, NUP116, NUP120, NUP133, NUP145, NUP157, NUP159, NUP170, NUP188, NUP2, NUP42, NUP49, NUP57, NUP60, NUP82, NUP85,
NUR1, NUS1, NUT1, NUT2, NVJ1, NYV1, OAC1, OAF1, OAF3, OAR1, OAZ1, OCA1, OCA2, OCA4, OCA5, OCA6, OCH1, OCT1, ODC1, ODC2, OGG1, OKP1, OLA1, OLE1, OLI1,
OM14, OM45, OMA1, OMS1, OPI1, OPI10, OPI3, OPT1, OPT2, OPY1, OPY2, ORC1, ORC2, ORC3, ORC4, ORC5, ORC6, ORM1, ORM2, ORT1, OSH2, OSH3, OSH6, OSH7, OSM1,
OST1, OST2, OST3, OST4, OST5, OST6, OSW1, OSW2, OSW7, OTU1, OTU2, OXA1, OXP1, OXR1, OYE2, OYE3, PAA1, PAB1, PAC1, PAC10, PAC11, PAC2, PAD1, PAF1, PAH1,
PAI3, PAL1, PAM1, PAM17, PAM18, PAN1, PAN2, PAN3, PAN5, PAN6, PAP1, PAP2, PAT1, PAU1, PAU10, PAU11, PAU12, PAU13, PAU14, PAU15, PAU16, PAU17, PAU18, PAU2, PAU20,
PAU21, PAU22, PAU23, PAU24, PAU3, PAU4, PAU5, PAU6, PAU7, PAU8, PAU9, PBA1, PBI2, PBN1, PBP1, PBP2, PBP4, PBS2, PBY1, PCA1, PCD1, PCF11, PCH2, PCI8, PCK1,
PCL1, PCL10, PCL2, PCL5, PCL6, PCL7, PCL8, PCL9, PCM1, PCP1, PCS60, PCT1, PDA1, PDB1, PDC1, PDC2, PDC5, PDC6, PDE1, PDE2, PDH1, PDI1, PDR1, PDR10, PDR11,
PDR12, PDR15, PDR16, PDR17, PDR18, PDR3, PDR5, PDR8, PDS1, PDS5, PDX1, PDX3, PEA2, PEF1, PEP1, PEP12, PEP3, PEP4, PEP5, PEP7, PEP8, PER1, PER33, PES4, PET100,
PET112, PET117, PET122, PET123, PET127, PET18, PET191, PET20, PET309, PET494, PET54, PET8, PET9, PEX1, PEX10, PEX11, PEX12, PEX13, PEX14, PEX15, PEX17, PEX18, PEX19, PEX21, PEX22,
PEX25, PEX27, PEX28, PEX29, PEX3, PEX30, PEX31, PEX32, PEX34, PEX4, PEX5, PEX6, PEX7, PEX8, PFA3, PFA4, PFA5, PFD1, PFF1, PFK1, PFK2, PFK26, PFK27, PFS1, PFS2,
PFY1, PGA2, PGA3, PGC1, PGD1, PGI1, PGK1, PGM1, PGM2, PGS1, PHA2, PHB1, PHB2, PHD1, PHM6, PHM7, PHM8, PHO11, PHO12, PHO13, PHO2, PHO3, PHO4, PHO5, PHO8,
PHO80, PHO81, PHO84, PHO85, PHO86, PHO87, PHO89, PHO90, PHO91, PHO92, PHR1, PHS1, PIB1, PIB2, PIC2, PIF1, PIG1, PIG2, PIH1, PIK1, PIL1, PIM1, PIN2, PIN3, PIN4,
PIP2, PIR1, PIR3, PIS1, PKC1, PKH1, PKH2, PKH3, PKP1, PKP2, PKR1, PLB1, PLB2, PLB3, PLC1, PLM2, PLP1, PLP2, PMA1, PMA2, PMC1, PMD1, PMI40, PML1, PML39,
PMP1, PMP2, PMP3, PMR1, PMT1, PMT2, PMT3, PMT4, PMT5, PMT6, PMT7, PMU1, PNC1, PNG1, PNO1, PNP1, PNS1, PNT1, POA1, POB3, POC4, POF1, POG1, POL1, POL12,
POL2, POL3, POL30, POL31, POL32, POL4, POL5, POM152, POM33, POM34, POP1, POP2, POP3, POP4, POP5, POP6, POP7, POP8, POR1, POR2, POS5, POT1, POX1, PPA2, PPE1,
PPG1, PPH21, PPH3, PPM1, PPM2, PPN1, PPQ1, PPS1, PPT1, PPT2, PPX1, PPZ1, PPZ2, PRB1, PRC1, PRD1, PRE1, PRE10, PRE2, PRE3, PRE4, PRE5, PRE6, PRE7, PRE8,
PRE9, PRI1, PRI2, PRK1, PRM1, PRM15, PRM2, PRM3, PRM4, PRM5, PRM6, PRM7, PRM8, PRM9, PRO1, PRO2, PRO3, PRP11, PRP16, PRP18, PRP19, PRP2, PRP22, PRP24, PRP28,
PRP3, PRP31, PRP38, PRP39, PRP4, PRP42, PRP43, PRP45, PRP46, PRP5, PRP6, PRP8, PRP9, PRR1, PRR2, PRS1, PRS2, PRS3, PRS4, PRS5, PRT1, PRX1, PRY1, PRY2, PRY3,
PSA1, PSD1, PSD2, PSF1, PSF2, PSF3, PSH1, PSK1, PSK2, PSO2, PSP1, PSP2, PSR1, PSR2, PST1, PST2, PSY2, PSY3, PSY4, PTA1, PTC1, PTC2, PTC3, PTC4, PTC5,
PTC6, PTC7, PTH1, PTH2, PTI1, PTK1, PTK2, PTM1, PTP1, PTP2, PTP3, PTR2, PTR3, PUB1, PUF2, PUF3, PUF4, PUF6, PUG1, PUN1, PUP1, PUP2, PUP3, PUS1, PUS2,
PUS4, PUS5, PUS6, PUS7, PUT1, PUT2, PUT3, PUT4, PWP1, PWP2, PXA1, PXA2, PXL1, PXR1, PYC1, PYC2, PYK2, PZF1, QCR10, QCR2, QCR6, QCR7, QCR8, QCR9, QDR1,
QDR2, QDR3, QNS1, QRI1, QRI5, RAD1, RAD10, RAD16, RAD17, RAD18, RAD2, RAD23, RAD24, RAD27, RAD3, RAD30, RAD33, RAD34, RAD4, RAD5, RAD50, RAD51, RAD52, RAD53, RAD54,
RAD55, RAD59, RAD6, RAD61, RAD9, RAI1, RAM1, RAM2, RAP1, RAS1, RAS2, RAT1, RAV1, RAV2, RAX1, RAX2, RBA50, RBD2, RBG1, RBG2, RBK1, RBL2, RCE1, RCF1, RCF2,
RCK1, RCK2, RCL1, RCM1, RCN1, RCN2, RCO1, RCR1, RCR2, RCY1, RDH54, RDI1, RDL1, RDL2, RDR1, RDS1, RDS2, RDS3, REA1, REB1, REC102, REC104, REC107, REC114, REC8,
RED1, REE1, REF2, REG2, REH1, REI1, RER1, RER2, RET1, RET2, RET3, REV1, REV3, REV7, REX2, REX3, REX4, RFA1, RFA2, RFA3, RFC1, RFC3, RFC4, RFC5, RFM1,
RFS1, RFT1, RFU1, RFX1, RGA1, RGA2, RGC1, RGD1, RGD2, RGI1, RGI2, RGM1, RGR1, RGS2, RGT1, RGT2, RHB1, RHO1, RHO2, RHO3, RHO4, RHO5, RIA1, RIB1, RIB2,
RIB3, RIB4, RIB5, RIB7, RIC1, RIF1, RIF2, RIM1, RIM101, RIM11, RIM13, RIM15, RIM2, RIM20, RIM21, RIM4, RIM8, RIM9, RIO1, RIO2, RIP1, RIT1, RIX1, RIX7, RKI1,
RKM1, RKM2, RKM3, RKM4, RKM5, RKR1, RLF2, RLI1, RLM1, RLP24, RLP7, RMA1, RMD1, RMD5, RMD6, RMD8, RMD9, RME1, RMI1, RML2, RMP1, RMR1, RMT2, RNA14, RNA15,
RNH202, RNH203, RNH70, RNP1, RNQ1, RNR1, RNR2, RNR3, RNR4, RNY1, ROD1, ROG1, ROG3, ROK1, ROM2, ROT1, ROT2, ROX1, ROX3, ROY1, RPA12, RPA135, RPA14, RPA190, RPA34,
RPA43, RPA49, RPB10, RPB11, RPB2, RPB3, RPB4, RPB5, RPB7, RPB8, RPB9, RPC10, RPC11, RPC17, RPC19, RPC25, RPC31, RPC34, RPC37, RPC40, RPC82, RPD3, RPE1, RPF1, RPF2,
RPG1, RPH1, RPI1, RPL10, RPL11A, RPL11B, RPL12A, RPL12B, RPL13A, RPL13B, RPL14A, RPL14B, RPL15A, RPL15B, RPL16A, RPL16B, RPL17A, RPL17B, RPL18A, RPL18B, RPL19A, RPL19B, RPL1A, RPL1B, RPL20A,
RPL20B, RPL21A, RPL21B, RPL22A, RPL22B, RPL23A, RPL23B, RPL24A, RPL24B, RPL25, RPL26A, RPL26B, RPL27A, RPL27B, RPL28, RPL29, RPL2A, RPL2B, RPL3, RPL30, RPL31A, RPL31B, RPL32, RPL33A, RPL33B,
RPL34A, RPL34B, RPL35A, RPL35B, RPL36A, RPL36B, RPL37A, RPL37B, RPL38, RPL39, RPL40A, RPL40B, RPL41A, RPL41B, RPL42A, RPL42B, RPL43A, RPL43B, RPL4A, RPL4B, RPL5, RPL6A, RPL6B, RPL7A, RPL7B,
RPL8A, RPL8B, RPL9A, RPL9B, RPM2, RPN1, RPN10, RPN11, RPN12, RPN13, RPN14, RPN2, RPN3, RPN4, RPN5, RPN6, RPN7, RPN8, RPN9, RPO21, RPO26, RPO31, RPO41, RPP0, RPP1,
RPP1A, RPP1B, RPP2A, RPP2B, RPR2, RPS0A, RPS0B, RPS10A, RPS10B, RPS11A, RPS11B, RPS12, RPS13, RPS14A, RPS14B, RPS15, RPS16B, RPS17A, RPS17B, RPS18A, RPS18B, RPS19A, RPS19B, RPS1A, RPS1B,
RPS2, RPS20, RPS21A, RPS21B, RPS22A, RPS22B, RPS23A, RPS23B, RPS24A, RPS24B, RPS25A, RPS25B, RPS26A, RPS26B, RPS27A, RPS27B, RPS28A, RPS28B, RPS29A, RPS29B, RPS3, RPS30A, RPS30B, RPS31, RPS4A,
RPS4B, RPS5, RPS6A, RPS6B, RPS7A, RPS7B, RPS8A, RPS8B, RPS9A, RPS9B, RPT1, RPT2, RPT3, RPT4, RPT5, RPT6, RQC1, RQC2, RRB1, RRD1, RRD2, RRF1, RRG1, RRG7, RRG8,
RRG9, RRI2, RRM3, RRN10, RRN11, RRN3, RRN5, RRN6, RRN9, RRP1, RRP12, RRP14, RRP15, RRP17, RRP3, RRP36, RRP4, RRP40, RRP42, RRP43, RRP45, RRP46, RRP5, RRP6, RRP7,
RRP9, RRS1, RRT1, RRT12, RRT13, RRT14, RRT15, RRT2, RRT5, RRT6, RRT7, RRT8, RSA1, RSA3, RSA4, RSB1, RSC1, RSC2, RSC3, RSC30, RSC4, RSC58, RSC6, RSC8, RSC9,
RSE1, RSF1, RSM10, RSM18, RSM19, RSM22, RSM23, RSM24, RSM25, RSM26, RSM27, RSM28, RSM7, RSN1, RSP5, RSR1, RTA1, RTC1, RTC2, RTC3, RTC4, RTC5, RTC6, RTF1, RTG1,
RTG2, RTG3, RTK1, RTN1, RTN2, RTP1, RTR1, RTR2, RTS1, RTS2, RTS3, RTT10, RTT101, RTT102, RTT103, RTT105, RTT106, RTT107, RTT109, RUD3, RUP1, RVB1, RVB2, RVS161, RVS167,
RXT2, RXT3, SAC1, SAC3, SAC6, SAC7, SAD1, SAE2, SAE3, SAF1, SAG1, SAH1, SAK1, SAL1, SAM1, SAM2, SAM3, SAM35, SAM37, SAM4, SAM50, SAN1, SAP1, SAP155, SAP190,
SAP30, SAP4, SAR1, SAS10, SAS2, SAS3, SAS4, SAS5, SAT4, SAW1, SAY1, SBA1, SBE2, SBE22, SBH1, SBH2, SBP1, SCC2, SCC4, SCD5, SCD6, SCEI, SCH9, SCJ1, SCL1,
SCM3, SCM4, SCO1, SCO2, SCP1, SCP160, SCS2, SCS22, SCS3, SCS7, SCT1, SCW10, SCW11, SCW4, SCY1, SDA1, SDC1, SDC25, SDH1, SDH2, SDH3, SDH4, SDH5, SDH6, SDH7,
SDH8, SDL1, SDO1, SDP1, SDS22, SDS23, SDS24, SDS3, SDT1, SEA4, SEC1, SEC10, SEC11, SEC12, SEC13, SEC14, SEC15, SEC16, SEC17, SEC18, SEC2, SEC20, SEC21, SEC22, SEC23,
SEC24, SEC26, SEC27, SEC28, SEC3, SEC31, SEC39, SEC4, SEC5, SEC53, SEC59, SEC61, SEC62, SEC63, SEC65, SEC66, SEC7, SEC72, SEC8, SEC9, SED1, SED4, SED5, SEF1, SEG1,
SEG2, SEH1, SEI1, SEM1, SEN1, SEN15, SEN2, SEN34, SEN54, SEO1, SER1, SER2, SER3, SER33, SES1, SET1, SET3, SET5, SEY1, SFA1, SFB3, SFG1, SFH1, SFH5, SFI1,
SFK1, SFL1, SFM1, SFP1, SFT1, SFT2, SGA1, SGD1, SGE1, SGF11, SGF29, SGF73, SGN1, SGO1, SGS1, SGT1, SGT2, SGV1, SHB17, SHC1, SHE1, SHE10, SHE2, SHE3, SHE4,
SHE9, SHG1, SHH3, SHH4, SHM1, SHM2, SHO1, SHP1, SHQ1, SHR3, SHR5, SHS1, SHU1, SHU2, SHY1, SIA1, SIC1, SIF2, SIL1, SIM1, SIN3, SIN4, SIP1, SIP18, SIP2,
SIP3, SIP4, SIP5, SIR1, SIR3, SIR4, SIS1, SIS2, SIT1, SIT4, SIW14, SIZ1, SKG1, SKG3, SKI2, SKI3, SKI6, SKI7, SKI8, SKM1, SKN1, SKN7, SKO1, SKP1, SKP2,
SKS1, SKT5, SKY1, SLA1, SLA2, SLC1, SLD2, SLD3, SLD5, SLD7, SLF1, SLG1, SLH1, SLI1, SLI15, SLK19, SLM1, SLM2, SLM3, SLM4, SLM5, SLN1, SLP1, SLS1, SLT2,
SLU7, SLX1, SLX4, SLX5, SLX8, SLX9, SLY1, SLY41, SLZ1, SMA1, SMB1, SMC1, SMC2, SMC3, SMC4, SMC5, SMC6, SMD1, SMD2, SMD3, SME1, SMF1, SMF2, SMF3, SMI1,
SMK1, SML1, SMM1, SMP1, SMP3, SMT3, SMX2, SMX3, SMY1, SMY2, SNA2, SNA3, SNA4, SNC1, SNC2, SND1, SND2, SND3, SNF1, SNF12, SNF2, SNF3, SNF4, SNF5, SNF6,
SNF7, SNF8, SNG1, SNL1, SNM1, SNO1, SNO2, SNO3, SNP1, SNQ2, SNT1, SNT2, SNT309, SNU114, SNU13, SNU23, SNU56, SNU66, SNU71, SNX3, SNX41, SNZ1, SNZ2, SNZ3, SOD1,
SOD2, SOF1, SOG2, SOH1, SOK1, SOK2, SOL1, SOL2, SOL3, SOL4, SOM1, SOP4, SOR1, SOR2, SOV1, SPA2, SPB1, SPB4, SPC1, SPC105, SPC110, SPC19, SPC2, SPC24, SPC25,
SPC29, SPC3, SPC34, SPC42, SPC72, SPC97, SPE1, SPE2, SPE3, SPE4, SPF1, SPG1, SPG3, SPG4, SPG5, SPH1, SPI1, SPL2, SPN1, SPO1, SPO11, SPO12, SPO13, SPO14, SPO16,
SPO19, SPO20, SPO21, SPO22, SPO23, SPO7, SPO71, SPO73, SPO74, SPO77, SPP1, SPP2, SPP381, SPP382, SPP41, SPR1, SPR28, SPR3, SPR6, SPS1, SPS100, SPS18, SPS19, SPS2, SPS22,
SPS4, SPT10, SPT14, SPT15, SPT16, SPT2, SPT20, SPT21, SPT23, SPT3, SPT5, SPT6, SPT7, SPT8, SQS1, SQT1, SRB2, SRB4, SRB5, SRB6, SRB7, SRB8, SRC1, SRF1, SRL1,
SRL2, SRL3, SRL4, SRM1, SRN2, SRO7, SRO77, SRO9, SRP1, SRP101, SRP102, SRP14, SRP21, SRP40, SRP54, SRP68, SRP72, SRT1, SRV2, SRX1, SRY1, SSA1, SSA2, SSA3, SSA4,
SSB1, SSB2, SSC1, SSD1, SSE1, SSE2, SSF1, SSF2, SSH1, SSH4, SSK1, SSK2, SSK22, SSL1, SSL2, SSM4, SSN2, SSN3, SSN8, SSO1, SSO2, SSP1, SSP120, SSP2, SSQ1,
SSS1, SST2, SSU1, SSU72, SSY1, SSY5, SSZ1, STB1, STB2, STB3, STB4, STB5, STB6, STD1, STE11, STE12, STE13, STE14, STE18, STE2, STE20, STE23, STE24, STE3, STE4,
STE5, STE50, STE6, STE7, STF1, STF2, STH1, STI1, STL1, STM1, STO1, STP1, STP2, STP22, STP3, STR3, STS1, STT3, STT4, STU1, STU2, STV1, SUA5, SUA7, SUB1,
SUB2, SUC2, SUE1, SUI1, SUI2, SUI3, SUL1, SUL2, SUM1, SUP35, SUP45, SUR1, SUR2, SUR7, SUT1, SUT2, SUV3, SVF1, SVL3, SVP26, SVS1, SWA2, SWC3, SWC4, SWC5,
SWC7, SWD1, SWD2, SWD3, SWF1, SWH1, SWI1, SWI3, SWI4, SWI6, SWM1, SWM2, SWP1, SWP82, SWR1, SWS2, SWT1, SWT21, SXM1, SYC1, SYF1, SYF2, SYG1, SYH1, SYM1,
SYN8, SYO1, SYP1, SYS1, SYT1, TAD1, TAD2, TAD3, TAE1, TAF1, TAF10, TAF11, TAF12, TAF13, TAF14, TAF2, TAF3, TAF4, TAF5, TAF6, TAF8, TAF9, TAH1, TAH11, TAH18,
TAL1, TAM41, TAN1, TAO3, TAP42, TAR1, TAT1, TAT2, TAX4, TAZ1, TBF1, TBS1, TCA17, TCB1, TCB2, TCB3, TCD1, TCD2, TCM62, TCO89, TCP1, TDA1, TDA10, TDA11, TDA2,
TDA3, TDA4, TDA5, TDA6, TDA7, TDA8, TDA9, TDH1, TDH2, TDH3, TDP1, TEA1, TEC1, TED1, TEF1, TEF4, TEL1, TEL2, TEM1, TEN1, TES1, TEX1, TFA1, TFA2, TFB1,
TFB2, TFB3, TFB4, TFB5, TFC1, TFC3, TFC4, TFC6, TFC7, TFC8, TFG1, TFG2, TFS1, TGL1, TGL2, TGL4, TGL5, TGS1, THG1, THI11, THI12, THI13, THI2, THI20, THI21,
THI22, THI4, THI5, THI6, THI7, THI72, THI73, THI74, THI80, THO1, THP1, THP2, THP3, THR1, THR4, THS1, TIF1, TIF11, TIF3, TIF34, TIF35, TIF4631, TIF4632, TIF5, TIF6,
TIM10, TIM11, TIM12, TIM13, TIM17, TIM18, TIM21, TIM22, TIM23, TIM44, TIM50, TIM54, TIM8, TIM9, TIP1, TIP20, TIP41, TIR1, TIR2, TIR3, TIR4, TIS11, TKL1, TKL2, TLD1,
TLG1, TLG2, TMA10, TMA108, TMA16, TMA17, TMA19, TMA20, TMA22, TMA46, TMA64, TMA7, TMC1, TMN2, TMN3, TMT1, TNA1, TOA1, TOA2, TOD6, TOF1, TOF2, TOK1, TOM1, TOM20,
TOM22, TOM40, TOM5, TOM6, TOM7, TOM70, TOM71, TOP1, TOP2, TOP3, TOR2, TOS1, TOS2, TOS3, TOS4, TOS6, TOS8, TPA1, TPC1, TPD3, TPI1, TPK1, TPK2, TPK3, TPM1,
TPM2, TPN1, TPO1, TPO2, TPO3, TPO4, TPO5, TPS1, TPS2, TPS3, TPT1, TRA1, TRE1, TRE2, TRF5, TRK1, TRK2, TRL1, TRM1, TRM10, TRM11, TRM112, TRM12, TRM13, TRM2,
TRM3, TRM44, TRM5, TRM7, TRM8, TRM82, TRM9, TRP1, TRP2, TRP3, TRP4, TRP5, TRR1, TRR2, TRS120, TRS20, TRS23, TRS31, TRS33, TRS65, TRS85, TRX1, TRX2, TRX3, TRZ1,
TSA1, TSA2, TSC10, TSC11, TSC13, TSL1, TSR1, TSR2, TSR3, TSR4, TTI1, TUB1, TUB2, TUB3, TUB4, TUF1, TUL1, TUM1, TUP1, TUS1, TVP15, TVP18, TVP38, TWF1, TY1A-A,
TY1A-BL, TY1A-BR, TY1A-DR1, TY1A-DR2, TY1A-DR3, TY1A-DR4, TY1A-DR5, TY1A-DR6, TY1A-ER1, TY1A-ER2, TY1A-GR1, TY1A-GR2, TY1A-GR3, TY1A-H, TY1A-JR1, TY1A-JR2, TY1A-LR2, TY1A-LR3, TY1A-LR4, TY1A-ML1, TY1A-ML2, TY1A-MR1, TY1A-MR2, TY1A-NL1, TY1A-NL2,
TY1A-OL, TY1A-OR, TY1A-PL, TY1A-PR1, TY1A-PR2, TY1A-PR3, TY1B-A, TY1B-BL, TY1B-BR, TY1B-DR1, TY1B-DR3, TY1B-DR4, TY1B-DR5, TY1B-DR6, TY1B-ER1, TY1B-ER2, TY1B-GR1, TY1B-GR2, TY1B-GR3, TY1B-H, TY1B-JR1, TY1B-JR2, TY1B-LR1, TY1B-LR2, TY1B-LR3,
TY1B-ML1, TY1B-ML2, TY1B-MR1, TY1B-MR2, TY1B-NL1, TY1B-NL2, TY1B-OL, TY1B-OR, TY1B-PL, TY1B-PR1, TY1B-PR2, TY1B-PR3, TY2A-C, TY2A-DR1, TY2A-DR2, TY2A-DR3, TY2A-F, TY2A-GR2, TY2A-LR1, TY2A-OR1, TY2A-OR2, TY2B-C, TY2B-DR1, TY2B-DR2, TY2B-DR3,
TY2B-F, TY2B-GR2, TY2B-LR1, TY2B-OR1, TY2B-OR2, TY3A-G, TY3B-G, TY3B-I, TY4A-H, TY4B-H, TY4B-P, TY5A, TY5B, TYE7, TYR1, TYS1, TYW1, TYW3, UAF30, UBA1, UBA2, UBA3, UBA4, UBC1, UBC11,
UBC12, UBC13, UBC4, UBC5, UBC6, UBC7, UBC8, UBC9, UBI4, UBP1, UBP10, UBP11, UBP12, UBP13, UBP14, UBP15, UBP16, UBP2, UBP3, UBP5, UBP6, UBP7, UBP8, UBR1, UBR2,
UBS1, UBX2, UBX3, UBX4, UBX5, UBX6, UBX7, UFD1, UFD2, UFD4, UFE1, UFO1, UGA1, UGA2, UGA3, UGA4, UGO1, UGP1, UGX2, UIP3, UIP4, UIP5, ULA1, ULI1, ULP1,
ULP2, ULS1, UME1, UME6, UMP1, UNG1, UPC2, UPF3, UPS1, UPS2, UPS3, URA1, URA10, URA2, URA4, URA5, URA6, URA7, URA8, URB1, URB2, URC2, URE2, URH1, URK1,
URM1, URN1, USA1, USB1, USE1, USV1, UTH1, UTP10, UTP11, UTP13, UTP14, UTP15, UTP18, UTP20, UTP21, UTP22, UTP23, UTP25, UTP30, UTP4, UTP5, UTP6, UTP7, UTP8, UTP9,
UTR1, UTR2, UTR4, UTR5, VAB2, VAC14, VAC17, VAC8, VAM10, VAM3, VAM6, VAM7, VAN1, VAR1, VAS1, VBA1, VBA2, VBA3, VBA4, VBA5, VEL1, VFA1, VHC1, VHR1, VHR2,
VHS1, VHS2, VHS3, VHT1, VID22, VID24, VID27, VID28, VID30, VIK1, VIP1, VMA1, VMA10, VMA11, VMA13, VMA16, VMA2, VMA21, VMA22, VMA3, VMA4, VMA5, VMA6, VMA7, VMA8,
VMA9, VMR1, VMS1, VNX1, VOA1, VPH1, VPH2, VPS1, VPS13, VPS15, VPS16, VPS17, VPS20, VPS21, VPS24, VPS25, VPS27, VPS28, VPS29, VPS3, VPS30, VPS33, VPS34, VPS35, VPS36,
VPS38, VPS4, VPS41, VPS45, VPS5, VPS51, VPS52, VPS53, VPS54, VPS55, VPS60, VPS62, VPS63, VPS64, VPS65, VPS68, VPS69, VPS70, VPS71, VPS72, VPS73, VPS74, VPS75, VPS8, VPS9,
VRG4, VRP1, VTA1, VTC1, VTC2, VTC3, VTC4, VTH1, VTH2, VTI1, VTS1, WAR1, WBP1, WHI2, WHI3, WHI4, WHI5, WRS1, WSC2, WSC3, WSC4, WSS1, WTM1, WTM2, WWM1,
XBP1, XDJ1, XKS1, XPT1, XRN1, XRS2, XYL2, YAF9, YAH1, YAK1, YAP1, YAP1801, YAP1802, YAP3, YAP5, YAP6, YAP7, YAR1, YAT1, YAT2, YBP1, YBP2, YBT1, YCF1, YCG1,
YCH1, YCK1, YCK2, YCK3, YCP4, YCS4, YCT1, YDC1, YDJ1, YEA4, YEA6, YEF1, YEF3, YEH1, YEH2, YEL1, YEN1, YET1, YET2, YET3, YFH1, YFH7, YFT2, YGK3, YGP1,
YHB1, YHC1, YHC3, YHI9, YHK8, YHM2, YHP1, YIA6, YIF1, YIH1, YIM1, YIP1, YIP3, YIP4, YIP5, YJR084W, YJU2, YJU3, YKE2, YKE4, YKT6, YKU70, YKU80, YLF2, YLH47,
YMC1, YMC2, YMD8, YME1, YML6, YND1, YNG1, YNG2, YNK1, YOP1, YOR1, YOS9, YOX1, YPC1, YPD1, YPI1, YPK1, YPK2, YPK3, YPK9, YPP1, YPQ1, YPQ2, YPR1, YPS1,
YPS3, YPS5, YPS6, YPS7, YPT1, YPT10, YPT11, YPT31, YPT32, YPT35, YPT52, YPT53, YPT6, YPT7, YRA1, YRA2, YRB1, YRB2, YRB30, YRF1-1, YRF1-2, YRF1-3, YRF1-4, YRF1-5, YRF1-6,
YRF1-7, YRF1-8, YRM1, YRO2, YRR1, YSA1, YSC83, YSC84, YSH1, YSP2, YSP3, YSR3, YSW1, YSY6, YTA12, YTA6, YTA7, YTH1, YTM1, YTP1, YUH1, YUR1, YVC1, YVH1, ZAP1,
ZDS1, ZDS2, ZEO1, ZIM17, ZIP1, ZIP2, ZPR1, ZPS1, ZRC1, ZRG17, ZRG8, ZRT1, ZRT2, ZRT3, ZTA1, ZUO1, ZWF1
